Disease: Avascular retina
Species: Homo sapiens
Database: DisGeNET, all sources
UMLS: C4068858
Class: Disease or Syndrome

Score below 0.1, mostly text-mined (19):
- VEGFA (vascular endothelial growth factor A)
- C1QBP (complement C1q binding protein)
- CD8A (CD8 subunit alpha)
- CDKN2A (cyclin dependent kinase inhibitor 2A)
- RCAN1 (regulator of calcineurin 1)
- ING2 (inhibitor of growth family member 2)
- KDR (kinase insert domain receptor)
- MMP12 (matrix metallopeptidase 12)
- SERPINF1 (serpin family F member 1)
- S100A9 (S100 calcium binding protein A9)
- NRP2 (neuropilin 2)
- NRP1 (neuropilin 1)
- CDK2AP2 (cyclin dependent kinase 2 associated protein 2)
- SUB1 (SUB1 regulator of transcription)
- RPP14 (ribonuclease P/MRP subunit p14)
- LAMTOR2 (late endosomal/lysosomal adaptor, MAPK and MTOR activator 2)
- SF3B6 (splicing factor 3b subunit 6)
- PNPLA2 (patatin like domain 2, triacylglycerol lipase)
- H3P8 (H3 histone pseudogene 8)
